Set: Trachea-secretory cell
Species: Homo sapiens
Database: Harmonizome dataset Tabula Sapiens Gene-Cell Associations
Description: secretory cell from trachea associated with CL_0000151 (Tabula Sapiens)
Set type: cell type
Association: gene-cell type associations by differential expression of gene across cell types
Measurement: gene expression by RNA-seq

Genes (100):
CDC20B, PRSS37, VMO1, ATP12A, SLC51A, MUC4, CHST6, SVOPL, SLC26A4, DHRS9, IDO1, CXCL6, ABCA13, MSLN, ATP7B, CEACAM6, VILL, CEACAM5, ALOX15, LCN2, CDH26, IL19, PRR15, MUC16, RDH10,
SOX21, SLC15A2, TSPAN1, ST6GALNAC1, CYP2F1, AQP3, MCIDAS, SERPINB3, DTX2, SLC4A11, CCNO, SLC5A5, HMGB3, ZNF648, PRSS23, TRIM7, ERN2, B4GALT5, ATP2C2, PLEKHS1, LRRC4, SLC5A8, CFB, CXCL17, WFDC2,
EPS8L1, FOXN4, AGR2, SACK1D, CACNA1E, KRT40, ANKRD36C, CYP2S1, SOX2, NTN1, UPK1B, BIK, GALNT5, GLYATL2, B3GNT7, SLC44A4, HS3ST1, CLIC6, CHST9, LAYN, ABO, ADCY2, PADI1, ABCA7, ALCAM,
RIMS1, PRSS22, SRD5A3, AQP5, FUT2, MUC20, A4GALT, EYA4, IKZF2, OAT, PAQR4, CXCL1, SCNN1A, TMEM213, MUC1, TMPRSS4, S100P, MACC1, BLACAT1, SREBF1, ZNF440, OTX1, TMC5, TJP3, SGPP2
